# detection of visible light

Organism: Canis lupus familiaris
Source: Gene Ontology annotations
Aspect: biological process
Evidence codes: IEA electronic annotation

The series of events in which a visible light stimulus is received by a cell and converted into a molecular signal. A visible light stimulus is electromagnetic radiation that can be perceived visually by an organism; for organisms lacking a visual system, this can be defined as light with a wavelength within the range 380 to 780 nm.

Genes annotated directly: involved in, IEA (10):
OPN1SW, RGR, OPN5, OPN4, RHO, OPN1LW, GPR88, GPR52, OPN3, GPR21

Further genes annotated to more specific terms (5):
- PDE6C (phosphodiesterase 6C)
- GNAT3 (G protein subunit alpha transducin 3)
- GNAT2 (G protein subunit alpha transducin 2)
- GNAT1 (G protein subunit alpha transducin 1)
- GNAQ (G protein subunit alpha q)

Identifier: GO:0009584
Parent terms: is a detection of light stimulus
Child terms with annotated genes: phototransduction, visible light (6)
